# eif3a

Organism: Homo sapiens
Source: Harmonizome dataset GeneRIF Biological Term Annotations
Set type: biological term
Association: gene-biological term associations from literature-supported statements describing functions of genes
Measurement: association by literature curation

eukaryotic translation initiation factor 3, subunit A.  (NCBI Entrez Gene Database, 8661)

Genes (18):
- ASNS (asparagine synthetase (glutamine-hydrolyzing))
- CDK1 (cyclin dependent kinase 1)
- CDK2 (cyclin dependent kinase 2)
- CDK4 (cyclin dependent kinase 4)
- CDKN1B (cyclin dependent kinase inhibitor 1B)
- EIF3A (eukaryotic translation initiation factor 3 subunit A)
- EIF3C (eukaryotic translation initiation factor 3 subunit C)
- EIF3I (eukaryotic translation initiation factor 3 subunit I)
- EIF3M (eukaryotic translation initiation factor 3 subunit M)
- MCM2 (minichromosome maintenance complex component 2)
- MCM3 (minichromosome maintenance complex component 3)
- MCM4 (minichromosome maintenance complex component 4)
- MMP19 (matrix metallopeptidase 19)
- NDRG1 (N-myc downstream regulated 1)
- POLR2J (RNA polymerase II subunit J)
- RPA2 (replication protein A2)
- RPN2 (ribophorin II)
- SSB (small RNA binding exonuclease protection factor La)
